Organism: Homo sapiens
Source: LncTarD

Positively regulated targets (1):
- LncCCAT1: Breast cancer, transcriptional regulation, cell proliferation(+);cell invasion(+);cell migration(+);cell stemness(+); PMID 31695775

Regulator (lncRNA or gene): TCF7L2 (transcription factor 7 like 2)
